Disease: Menkes disease
Species: Rattus norvegicus
Database: Rat Genome Database disease ontology annotations
Description: An inherited disorder of copper metabolism transmitted as an X-linked trait and characterized by the infantile onset of HYPOTHERMIA, feeding difficulties, hypotonia, SEIZURES, bony deformities, pili torti (twisted hair), and severely impaired intellectual development. Defective copper transport across plasma and endoplasmic reticulum membranes results in copper being unavailable for the synthesis of several copper containing enzymes, including PROTEIN-LYSINE 6-OXIDASE; CERULOPLASMIN; and SUPEROXIDE DISMUTASE. Pathologic changes include defects in arterial elastin, neuronal loss, and gliosis. (From Menkes, Textbook of Child Neurology, 5th ed, p125)
Identifier: DOID:1838
Synonyms: congenital hypocupremia; congenital hypocupremias; copper transport disease; kinky hair disease; kinky hair diseases; kinky hair syndrome
Parent terms: is a syndrome; is a hair disease; is a metal metabolism disorder; is a Metabolic Brain Diseases, Inborn; is a X-Linked Intellectual Developmental Disorders
Evidence codes: ISO sequence orthology; ISS sequence or structural similarity

Genes annotated directly (3):
- Atp7a (ATPase copper transporting alpha): ISO from OMIM; ISO from ClinVar PMID:10319589; ISO PMID:10739752; 6 more | severity, ISO PMID:22074552
- Cp (ceruloplasmin): ISO from CTD PMID:22243965
- Lox (lysyl oxidase): ISO PMID:8638917; ISS from MouseDO
